# positive regulation of hematopoietic stem cell migration (GO:2000473)

Organism: Mus musculus
Source: miEAA, GO Annotations indirect mature

microRNAs (2):
- mmu-miR-376b-3p
- mmu-miR-3112-5p
